Organism: Homo sapiens
Source: Harmonizome dataset DISEASES Curated Gene-Disease Association Evidence Scores
Set type: disease
Association: gene-disease associations by integrating evidence from manual literature curation
Measurement: association by literature curation

Genes (4):
PRF1 UNC13D STXBP2 STX11

Set: hemophagocytic lymphohistiocytosis
A lymphatic system disease that is characterized by an expansion of the monocyte-macrophage population and intense hemophagocytosis. It can occur de novo, but more often occurs in the setting of another disorder, usually an infection or a malignancy. A clinical picture of fever, hepatosplenomegaly, lymphadenopathy and peripheral pancytopenia. The morphologic hallmark of this syndrome is the phagocytosis of hematopoietic elements by morphologically normal macrophages. (Human Disease Ontology, DOID_0050120)
